microRNA set: Ipcef1
Species: Mus musculus
Database: miEAA, miRTarBase mature

microRNAs (4):
mmu-miR-149-5p, mmu-miR-466l-3p, mmu-miR-30e-5p, mmu-miR-340-5p
